# protein destabilization

Organism: Homo sapiens
Source: Gene Ontology annotations
Aspect: biological process
Evidence codes: IDA direct assay; IEA electronic annotation; IEP expression pattern; IGI genetic interaction; IMP mutant phenotype; ISS sequence or structural similarity

Any process that decreases the stability of a protein, making it more vulnerable to degradative processes or aggregation.

Genes annotated directly (40):
- CAPN3 (calpain 3): involved in, IMP PMID:23357851
- CARD8 (caspase recruitment domain family member 8): involved in, IMP PMID:33053349
- CCDC88C (coiled-coil and HOOK domain protein 88C): involved in, IEA; ISS PMID:14750955
- CDC73 (cell division cycle 73): involved in, IMP (has input MYC) PMID:18987311
- CDKN2A (cyclin dependent kinase inhibitor 2A): involved in, IDA PMID:9529249
- CTSH (cathepsin H): involved in, IMP PMID:17500053; IEA
- CUL3 (cullin 3): involved in, IGI with RNAcentral:URS00001230A0_9606 (has input NFE2L2) PMID:24844779
- D2HGDH (D-2-hydroxyglutarate dehydrogenase): involved in, IMP PMID:33053349
- DAZAP2 (DAZ associated protein 2): involved in, IDA PMID:33591310
- DERL1 (derlin 1): involved in, IMP PMID:25239945
- FBXL3 (F-box and leucine rich repeat protein 3): involved in, ISS; IEA
- GGA3 (golgi associated, gamma adaptin ear containing, ARF binding protein 3): involved in, IDA PMID:20484053
- GSN (gelsolin): involved in, IMP (occurs in striated muscle tissue) PMID:19549824
- HTT (huntingtin): involved in, IMP PMID:17947297
- IAPP (islet amyloid polypeptide): involved in, IDA PMID:22944668
- IRGM (immunity related GTPase M): involved in, IMP (has input NOD2; happens during protein K63-linked ubiquitination) PMID:25891078
- ISOC2 (isochorismatase domain containing 2): involved in, IMP PMID:17658461
- KDM8 (lysine demethylase 8 (putative)): involved in, IMP PMID:30500822; IEA
- KLF1 (KLF transcription factor 1): involved in, IEP PMID:24139988
- MDM2 (MDM2 proto-oncogene): involved in, IDA PMID:10360174; IMP (has input TP53) PMID:16479015; IDA PMID:9529249
- MTMR1 (myotubularin related protein 1): involved in, IMP PMID:33053349
- MUL1 (mitochondrial E3 ubiquitin protein ligase 1): involved in, IMP (has input MFN1; has input MFN2) PMID:24898855
- NR1D1 (nuclear receptor subfamily 1 group D member 1): involved in, ISS; IEA
- PEX2 (peroxisomal biogenesis factor 2): involved in, IMP (has input MYC) PMID:18987311
- PIN1 (peptidylprolyl cis/trans isomerase, NIMA-interacting 1): involved in, ISS
- PRKN (parkin RBR E3 ubiquitin protein ligase): involved in, IDA (has input CTNNB1; part of negative regulation of canonical Wnt signaling pathway) PMID:19591802; IDA PMID:29311685; IEA
- PRNP (prion protein (Kanno blood group)): involved in, IMP PMID:20564047
- PYHIN1 (pyrin and HIN domain family member 1): involved in, IMP (has input MDM2) PMID:16479015; IMP (has input HDAC1) PMID:18247378
- RAD23A (RAD23 nucleotide excision repair protein A): involved in, IMP PMID:26296656
- RNF139 (ring finger protein 139): involved in, IMP PMID:25239945
- SENP2 (SUMO specific peptidase 2): involved in, IMP PMID:22028379
- SERF1A (small EDRK-rich factor 1A): involved in, IMP PMID:20723760; IMP PMID:22854022; IMP PMID:31034892
- SERF2 (small EDRK-rich factor 2): involved in, IMP PMID:20723760
- SIRT1 (sirtuin 1): involved in, ISS; IEA
- SIRT6 (sirtuin 6): involved in, IMP PMID:29474172; IEA
- SNCA (synuclein alpha): involved in, IDA (happens during cellular response to copper ion) PMID:21320589
- SOX17 (SRY-box transcription factor 17): involved in, IMP PMID:17875931
- TRIM21 (tripartite motif containing 21): involved in, IMP PMID:16880511
- UTP25 (UTP25 small subunit processome component): involved in, IMP PMID:23357851
- XBP1 (X-box binding protein 1): involved in, IDA PMID:16461360; IDA PMID:25239945; IMP PMID:25280941

Genes annotated directly: involved in, IEA (5):
HDAC6, MYLIP, SIAH1, SRC, VPS35

Identifier: GO:0031648
Synonyms: negative regulation of protein stability; protein destabilisation
Parent terms: is a regulation of protein stability
